Transcription factor: LHX6 (LIM homeobox 6)
Species: Homo sapiens
Database: ChEA3 tissue library, lung
Content: genes co-expressed with the factor in samples of this tissue

Co-expressed genes (300):
BNIP3P16, COX5BP2, TEX19, SSX13P, UBE2V2P4, MORF4L2P1, RP11-363H12.1, RP11-518K17.4, DHRS4L1, GAGE12B, RPL21P5, RAB1C, CTD-2012J19.1, PRELID3BP3, FAM53A, TARS2, APLNR, NPM1P36, ZKSCAN8P1, PIP5K1A, ODAD2P1, CCK, SETDB1, CDRT15P14, EDC3,
ENSA, RP11-927P21.9, BMF, PCDHB17P, BRMS1L, PCDHB15, RP11-793I11.1, ILF2, PCDHA13, RP11-242D8.3, RP11-357G3.2, AC013410.1, SLC39A1, ARNT, RP11-540D14.8, TMEM52, CYP1A1, CATSPERZ, RNF31, ZNF687, WNT2, ALOX12B, BCL2L2, KRT8P49, DPH7,
LYSMD1, SRP54, KCNE2, LTBP3, NEURL1B, DENND4B, FAM166AP3, EMID1, BCL6B, CGN, DYNLT2, PPFIA3, RASIP1, LRP5, OCA2, HES1, RPL23AP46, HNRNPD, GRIN1, NOP9, RP11-552E4.3, AC011816.1, PAX9, MEOX2, RCC2,
ZNF423, PCDHB4, ZNF324B, CCL14, MKS1, ZNF436, NKX2-1, BP-2171C21.6, WDR90, PTH1R, CTD-2554C21.1, PI4KB, PCDH12, MYRIP, HSPA12B, UNC119B, RASL12, VPS72, PCDHB6, MBIP, CYYR1, SUPT16H, RSPO2, TJP2, DDX39B,
ADGRL1, PABPN1, ARHGEF19, CTTN, PCDH20, HOXC10, CDH5, ANGEL1, LYVE1, PSMB4, ZSWIM3, RP1-144C9.2, SNRNP200, PLVAP, HNRNPM, CACNA1H, SEMA6C, PRRC2B, ASCL5, FOXA1, NKX2-3, ZNF740, TRIB2, SLIT2, EPN3,
CTDSP2, LNP1, ZCCHC14, SNX6, TMEM132C, RPRM, PRKD1, EFNB3, CDC42BPG, CD93, MMRN2, PSMD4, CAMKK2, RGS7BP, RPL5P17, CH17-140K24.5, ADAM15, NYNRIN, RP11-195F19.5, C2CD4B, RP11-380G5.3, KRT78, ENPEP, RBBP8NL, BP-2171C21.5,
TGFB3, RFX5, SF3B4, ADGRB3, TCAM1P, GATAD2B, CRTC2, PABPC4L, SAPCD2, ARHGAP24, AKAP1, TLE2, NKD1, CEP131, BCL9, HES5, DACH1, CD34, POGZ, ROBO4, RPS21P8, PNN, SLC16A9, BRME1, DUSP29,
AF186192.5, TDRKH, RP11-115A15.2, ZSCAN18, GJA4, METTL1, KHNYN, BAZ1A, DCHS1, SOX17, SOX18, GSE1, C8orf33, ZNF202, VAV2, S100A13, DIPK2B, SLC5A4, ZNF123P, PRMT5, CHD4, MRPL9, CLEC14A, AC007325.4, TSLIG3B,
CASKIN2, CHTF18, MCIDAS, RANBP1, LIFR, CKB, DCAF7, PRCC, ADGRL2, BCR, DYNLL2, RP11-74B21.1, PAK6, PCDHB3, HNRNPA1P29, RPL7P20, NKX1-2, RAD54L, EEF1A2, GPR107, PTPRD, CDH24, HNRNPA2B1, NKX2-8, ADAMTS3,
CSH2, RP5-1022E24.6, APH1A, SEMA3F, DHX15, PCDHB2, KCNQ5, CSNK1D, PPFIA1, HPSE2, INTS3, DAB2IP, PRRC2A, COL21A1, NOTCH4, CCDC149, SPINT1, FRAS1, H1-0, KDR, CBX6, CTNNA1, EDNRA, FBN3, NASP,
ALK, PRDM11, ARL5AP2, PLEKHG1, GNAT1, ERG, TELO2, SMARCAD1, LYNX1, HOXD9, VN1R85P, HOMER2P1, CBY3, SYNCRIP, PCDHB8, TBX4, MEOX1, HECTD1, FBRSL1, FXYD6, NHERF2, RP11-754I20.1, TOP1, FAM13C, PRDM6,
THSD1, GPC3, BMP5, RP11-21I4.3, GUCY1A2, PPIAP7, TPCN2, RAI1, KIFC1, HNRNPA0, AC130709.1, RNF223, CIMAP1D, RRM2, SFPQ, EEF1G, A2M, PAGE5, DNPEP, ADGRL4, TNN, DGCR2, ISYNA1, AIF1L, JAG2
